Organism: Homo sapiens
Source: DisGeNET, all sources
Class: Neoplastic Process

Score 0.3 or more (16):
TP53, STAT3, AKT1, BCL6, RHOA, STAT5B, KMT2D, DDX3X, EP300, HRAS, PPARG, ARID1A, KDM1A, KDM4C, MGA, ASXL3

Score 0.1 to 0.3 (17):
KDM2B, FAS, FASLG, NBN, RASGRP1, ALK, CASP10, MS4A1, TNFRSF8, IL2, NCAM1, NPM1, PRKCD, TRBV20OR9-2, TNF, PDLIM7, KRT20

Score below 0.1, mostly text-mined (452):
BCL2, CD274, PRDM1, NOTCH1, IL10, TIAM1, IL5, MYC, NOS2, PDCD1, ABCB1, TET2, ASPG, CMA1, CTNNB1, NOS1, PIM1, PIK3CD, SLC16A1, MCAT, MCTS1, RHOJ, ATM, CDKN2A, EZH2,
IL4, ITK, PDGFRA, PIK3CA, PIK3CB, PIK3CG, SOAT1, SMUG1, ASRGL1, TNFRSF17, BMI1, CD1D, CDKN2B, CTLA4, DLX5, DPP4, GZMB, IGF1, IGH, IL13, IL15, KIT, MCL1, PAEP, PAX5,
S100A1, S100B, TAL1, VEGFA, CXCL13, MRPL28, SUB1, NXT1, RTEL1, HDAC8, TSPYL2, HAVCR2, MIR155, H3P9, H3P10, AKT2, ASNS, CCK, CD28, CD40, CDK6, CCR4, MAP3K8, CSF1R, FGFR3,
MTOR, GATA3, HSPA4, IFNG, IL2RA, IL2RG, IL9, IRF4, JAK2, JAK3, KIR3DL2, LAG3, LCK, LTA, MAF, MKI67, MME, ABCC1, NFKB2, PSMB6, PTEN, PTPN6, SOX11, SYK, TCF3,
TRG, TERT, TIA1, TP73, TXN, WAS, YY1, ZAP70, NR0B2, TP63, SOCS3, LONP1, ABCC4, TNFSF13B, PLK2, SEPTIN9, NOCT, DLL1, TLR7, ARHGAP24, UBL7, MTDH, NKAIN2, NAT1, ABO,
ACVRL1, ADA, BIRC3, AQP4, AR, ARR3, ATR, B2M, CCND1, BCL3, BCR, CA12, CALCR, CALR, CASR, CAV1, RUNX3, CCND2, CCND3, CD3E, CD247, CD4, CD19, CD27, CD37,
CD40LG, CD44, CD47, CD68, CD70, CD79A, CDC25C, CDK4, CDK7, CHKA, CCR1, CCR5, CR2, ATF2, CSF2, CXADR, CYBA, CYP1A1, DAP, GADD45A, DLX6, DNMT3A, EGFR, EGR1, EIF4EBP1,
EPHA3, ERCC2, ERCC5, ESR2, ETV6, FGFR1, FKBP4, FN1, FUT4, GDNF, GLI1, GNAQ, CXCR3, MSH6, GTF2H4, GZMA, GZMM, HIF1A, HLA-DOA, HLA-DQB1, HLA-G, HOXC5, HPR, HSP90AA1, HSP90AB1,
HTC2, ICAM3, ID2, ID3, IDH2, IFNA1, IFNA13, IFNGR2, IGF1R, IKBKB, IL1A, IL1B, IL2RB, IL3, IL6, IL7, IL7R, IL13RA1, IL16, IL18, CXCL10, ITGB7, JAK1, JUNB, KCNJ6,
KDR, KRAS, RPSA, LEP, LEPR, LGALS1, LRP1, MATK, MBL2, MET, MLH1, KMT2A, MRC1, MSX1, MTAP, MTHFR, MTRR, MUC1, NF1, NFATC1, NFE2L2, NFKB1, NGF, NME1, OPRM1,
FURIN, PDCD2, PLA2G4A, PLK1, PNLIP, PON1, POU2AF1, PRKAB1, PRKAR1A, PRKCQ, MAPK8, MAP2K1, EIF2AK2, PRNP, PSMB9, PTPN2, PTPRA, PTPRK, NECTIN2, PVT1, RAG1, RARA, RASGRF1, RASGRF2, RB1,
REL, RMRP, RPE65, RPL17, RPL22, RRBP1, S100A4, SAA1, SAA2, SAI1, SATB1, SCT, CCL3, CCL17, CXCL12, SLC2A1, SLC6A8, SLPI, SNCA, SOS1, SOX4, SPARC, SPG7, SPIB, STAT5A,
STAT6, STK4, ZEB1, GCFC2, TRD, TRGC1, TF, TFRC, TGFB1, TLR3, TPT1, TRAF6, TYMS, UCHL1, UCP1, UVRAG, VAV1, VDR, WIPF1, WRN, MZF1, ZBTB17, ZMYM2, CXCR4, TCL1A,
CDR3, GFI1B, CUL1, LMO4, YARS1, BECN1, NRP1, ARHGEF7, BCL10, NOL3, PRC1, PIAS2, CLDN10, KL, RECQL4, TMPRSS11D, NCR1, ITM2B, BAG3, TCL1B, ESPL1, SPATA2, MELK, NUAK1, DLEC1,
MVP, NR1I3, BCL2L11, FRAT1, PARP2, TRIM13, PRG4, GNLY, CCR9, MALT1, CKAP4, ADRM1, PSIP1, RASSF1, AKAP13, ATXN2L, KLRK1, TPX2, EPB41L3, SEPTIN6, TBC1D9, ACSBG1, DICER1, SIRT1, SUZ12,
PIK3R5, CADM1, FBXO7, IGHV3OR16-7, IGHV3-69-1, TBX21, SMARCAL1, IGK, FOXP3, ASCC1, DERL2, GAL, LEF1, ECSIT, ISYNA1, IL23A, EMCN, WWOX, MAP3K20, CASZ1, CEP55, FBXW7, NLRP2, TIGAR, NDRG2,
HACE1, PCDH10, KMT2C, ERVK-6, CLEC7A, BCL11B, RAPH1, MARCKSL1, MLVI4, WLS, PDCD1LG2, FIP1L1, SESN2, PHF6, GLIS2, PWWP3A, NAV3, FOXQ1, GNG8, MIR155HG, TNFRSF13C, TWIST2, TMEM132D, CRTC2, MALAT1,
MIR10B, MIR124-1, MIR146A, MIR150, MIR15A, MIR17, MIR18A, MIR19B1, MIR205, MIR223, MIR34A, ZFAS1, MIR373, TARP, WG, MIR490, MIR499A, CXADRP1, CD24, RPL17-C18orf32, COMMD3-BMI1, LOC102723407, LOC102724971, ERVK-32, LINC02605,
H3P42, H3P40

Disease: T-Cell Lymphoma
UMLS: C0079772
